Organism: Homo sapiens
Source: Enrichr library Rummagene signatures
Set type: gene sets mined from supplementary tables of open-access papers
Resource: https://rummagene.com/

Labelled down (93):
- NUDCD2 (NudC domain containing 2)
- PTPRF (protein tyrosine phosphatase receptor type F)
- STT3A (STT3 oligosaccharyltransferase complex catalytic subunit A)
- ATAD3B (ATPase family AAA domain containing 3B)
- ETFB (electron transfer flavoprotein subunit beta)
- MYH10 (myosin heavy chain 10)
- CDC37 (cell division cycle 37, HSP90 cochaperone)
- ATP5PB (ATP synthase peripheral stalk-membrane subunit b)
- HIC2 (HIC ZBTB transcriptional repressor 2)
- RANGAP1 (Ran GTPase activating protein 1)
- STOML2 (stomatin like 2)
- CCT6A (chaperonin containing TCP1 subunit 6A)
- PSMD6 (proteasome 26S subunit, non-ATPase 6)
- PYCR1 (pyrroline-5-carboxylate reductase 1)
- USP14 (ubiquitin specific peptidase 14)
- EIF2S2 (eukaryotic translation initiation factor 2 subunit beta)
- UBA1 (ubiquitin like modifier activating enzyme 1)
- PAICS (phosphoribosylaminoimidazole carboxylase and phosphoribosylaminoimidazolesuccinocarboxamide synthase)
- ACOT7 (acyl-CoA thioesterase 7)
- MANF (mesencephalic astrocyte derived neurotrophic factor)
- CCT3 (chaperonin containing TCP1 subunit 3)
- VDAC1 (voltage dependent anion channel 1)
- CCT5 (chaperonin containing TCP1 subunit 5)
- PRDX1 (peroxiredoxin 1)
- DDB1 (damage specific DNA binding protein 1)
- DDX1 (DEAD-box helicase 1)
- CTPS1 (CTP synthase 1)
- SND1 (staphylococcal nuclease and tudor domain containing 1)
- BCAP31 (B cell receptor associated protein 31)
- PNPT1 (polyribonucleotide nucleotidyltransferase 1)
- CYCS (cytochrome c, somatic)
- VBP1 (VHL binding protein 1)
- PDIA4 (protein disulfide isomerase family A member 4)
- TCOF1 (treacle ribosome biogenesis factor 1)
- RTRAF (RNA transcription, translation and transport factor)
- SPR (sepiapterin reductase)
- AFG3L2 (AFG3 like matrix AAA peptidase subunit 2)
- IMPDH2 (inosine monophosphate dehydrogenase 2)
- RAN (RAN, member RAS oncogene family)
- FEN1 (flap structure-specific endonuclease 1)
- TIMM44 (translocase of inner mitochondrial membrane 44)
- PSMC6 (proteasome 26S subunit, ATPase 6)
- IDH3A (isocitrate dehydrogenase (NAD(+)) 3 catalytic subunit alpha)
- PPA1 (inorganic pyrophosphatase 1)
- CCT8 (chaperonin containing TCP1 subunit 8)
- MYBBP1A (MYB binding protein 1a)
- MACROH2A1 (macroH2A.1 histone)
- RUVBL1 (RuvB like AAA ATPase 1)
- SORD (sorbitol dehydrogenase)
- SUCLA2 (succinate-CoA ligase ADP-forming subunit beta)
- RUVBL2 (RuvB like AAA ATPase 2)
- NASP (nuclear autoantigenic sperm protein)
- PGRMC1 (progesterone receptor membrane component 1)
- KARS1 (lysyl-tRNA synthetase 1)
- GCLM (glutamate-cysteine ligase modifier subunit)
- IPO7 (importin 7)
- CTSA (cathepsin A)
- AIFM1 (apoptosis inducing factor mitochondria associated 1)
- TOP1 (DNA topoisomerase I)
- DERL1 (derlin 1)
- DKC1 (dyskerin pseudouridine synthase 1)
- HNRNPA2B1 (heterogeneous nuclear ribonucleoprotein A2/B1)
- APEH (acylaminoacyl-peptide hydrolase)
- CYC1 (cytochrome c1)
- PPIB (peptidylprolyl isomerase B)
- SSBP1 (single stranded DNA binding protein 1)
- FH (fumarate hydratase)
- UBE2M (ubiquitin conjugating enzyme E2 M)
- ATAD3A (ATPase family AAA domain containing 3A)
- UBA2 (ubiquitin like modifier activating enzyme 2)
- THEM6 (thioesterase superfamily member 6)
- AIMP1 (aminoacyl tRNA synthetase complex interacting multifunctional protein 1)
- ATAD3C (ATPase family AAA domain containing 3C)
- FLNC (filamin C)
- PHGDH (phosphoglycerate dehydrogenase)
- XPOT (exportin for tRNA)
- RRP9 (ribosomal RNA processing 9, U3 small nucleolar RNA binding protein)
- UQCRC1 (ubiquinol-cytochrome c reductase core protein 1)
- AK2 (adenylate kinase 2)
- SFXN1 (sideroflexin 1)
- TCP1 (t-complex 1)
- HNRNPAB (heterogeneous nuclear ribonucleoprotein A/B)
- DLD (dihydrolipoamide dehydrogenase)
- PRDX4 (peroxiredoxin 4)
- NDUFAF2 (NADH:ubiquinone oxidoreductase complex assembly factor 2)
- CANX (calnexin)
- SSRP1 (structure specific recognition protein 1)
- GOT2 (glutamic-oxaloacetic transaminase 2)
- GCN1 (GCN1 activator of EIF2AK4)
- OCIAD1 (OCIA domain containing 1)
- HINT1 (histidine triad nucleotide binding protein 1)
- ETFA (electron transfer flavoprotein subunit alpha)
- SUCLG2 (succinate-CoA ligase GDP-forming subunit beta)

Gene set: PMC6824562-pone.0224148.s008.xlsx-DU145 DOWN-GeneNames
Study: PMC6824562
